GO term: gallbladder development
Species: Canis lupus familiaris
Database: Gene Ontology annotations
Description: The progression of the gallbladder over time, from its initial formation to the mature structure. The gallbladder is a cavitated organ that stores bile.
Identifier: GO:0061010
Parent terms: is a animal organ development; part of hepaticobiliary system development
Aspect: biological process
Evidence codes: IEA electronic annotation

Genes annotated directly (1):
- NIPBL (NIPBL cohesin loading factor): involved in, IEA
